collagen binding (GO:0005518)
Mus musculus, miEAA, GO Annotations indirect mature

microRNAs (123):
- mmu-miR-124-3p
- mmu-miR-466m-3p
- mmu-miR-466i-3p
- mmu-miR-574-5p
- mmu-miR-140-5p
- mmu-miR-669i
- mmu-miR-149-5p
- mmu-miR-3105-3p
- mmu-miR-329-3p
- mmu-miR-136-5p
- mmu-miR-466e-3p
- mmu-miR-760-3p
- mmu-miR-467g
- mmu-miR-466k
- mmu-miR-3062-5p
- mmu-miR-466j
- mmu-miR-99b-5p
- mmu-miR-27a-3p
- mmu-miR-301b-3p
- mmu-miR-669j
- mmu-let-7e-5p
- mmu-miR-669f-3p
- mmu-miR-466m-5p
- mmu-miR-132-3p
- mmu-miR-3475-3p
- mmu-miR-466a-3p
- mmu-miR-425-5p
- mmu-miR-802-5p
- mmu-miR-1955-3p
- mmu-miR-10a-5p
- mmu-miR-466d-3p
- mmu-miR-3473a
- mmu-miR-410-3p
- mmu-miR-3572-3p
- mmu-miR-338-5p
- mmu-miR-99a-5p
- mmu-miR-223-3p
- mmu-miR-5101
- mmu-miR-362-5p
- mmu-miR-100-5p
- mmu-miR-5133
- mmu-miR-26a-5p
- mmu-miR-877-3p
- mmu-miR-1902
- mmu-miR-185-5p
- mmu-miR-146b-5p
- mmu-miR-669c-3p
- mmu-miR-466f
- mmu-miR-758-3p
- mmu-miR-3074-2-3p
- mmu-miR-714
- mmu-miR-448-3p
- mmu-miR-344e-3p
- mmu-miR-5099
- mmu-miR-804
- mmu-miR-339-5p
- mmu-miR-3065-5p
- mmu-miR-1839-5p
- mmu-miR-362-3p
- mmu-miR-15a-5p
- mmu-miR-1897-5p
- mmu-miR-669m-5p
- mmu-miR-24-3p
- mmu-miR-122-5p
- mmu-miR-344f-5p
- mmu-miR-374c-5p
- mmu-miR-467f
- mmu-miR-882
- mmu-miR-3102-3p
- mmu-miR-31-5p
- mmu-miR-30e-5p
- mmu-miR-666-3p
- mmu-miR-320-3p
- mmu-miR-5114
- mmu-miR-741-3p
- mmu-let-7b-5p
- mmu-miR-5120
- mmu-miR-466l-5p
- mmu-miR-297b-3p
- mmu-miR-344d-3p
- mmu-miR-23b-5p
- mmu-miR-5126
- mmu-miR-10b-5p
- mmu-miR-541-5p
- mmu-miR-665-3p
- mmu-miR-196a-5p
- mmu-miR-324-3p
- mmu-miR-3961
- mmu-miR-1892
- mmu-miR-1954
- mmu-miR-466h-5p
- mmu-miR-150-5p
- mmu-miR-129-5p
- mmu-miR-599
- mmu-miR-466f-3p
- mmu-miR-495-3p
- mmu-miR-466i-5p
- mmu-miR-1970
- mmu-miR-466q
- mmu-miR-7b-5p
- mmu-miR-29c-3p
- mmu-miR-27b-3p
- mmu-miR-186-5p
- mmu-miR-335-3p
- mmu-miR-126a-3p
- mmu-miR-23b-3p
- mmu-miR-1192
- mmu-miR-196b-5p
- mmu-miR-466o-3p
- mmu-miR-34b-5p
- mmu-miR-546
- mmu-miR-153-3p
- mmu-miR-181a-5p
- mmu-miR-466n-5p
- mmu-miR-21a-5p
- mmu-miR-29b-3p
- mmu-miR-706
- mmu-miR-6920-5p
- mmu-miR-1843b-3p
- mmu-miR-466d-5p
- mmu-miR-29a-3p
- mmu-miR-17-5p
- mmu-miR-3470a
